Organism: Homo sapiens
Source: Harmonizome dataset GO Biological Process Annotations
Set type: biological process
Association: gene-biological process associations from curated gene annotations
Measurement: association by literature curation

Genes (26):
- BBS2 (Bardet-Biedl syndrome 2)
- OPTN (optineurin)
- BBS1 (Bardet-Biedl syndrome 1)
- SYS1 (SYS1 golgi trafficking protein)
- KRT18 (keratin 18)
- GCC2 (GRIP and coiled-coil domain containing 2)
- SPTBN1 (spectrin beta, non-erythrocytic 1)
- MACF1 (microtubule actin crosslinking factor 1)
- RAB26 (RAB26, member RAS oncogene family)
- NSF (N-ethylmaleimide sensitive factor, vesicle fusing ATPase)
- ARFRP1 (ARF related protein 1)
- GOLGA7 (golgin A7)
- BLZF1 (basic leucine zipper nuclear factor 1)
- ANK3 (ankyrin 3)
- KIF13A (kinesin family member 13A)
- VAMP3 (vesicle associated membrane protein 3)
- AMN (amnion associated transmembrane protein)
- RAB10 (RAB10, member RAS oncogene family)
- RAB34 (RAB34, member RAS oncogene family)
- VAMP4 (vesicle associated membrane protein 4)
- VAMP7 (vesicle associated membrane protein 7)
- GOLPH3 (golgi phosphoprotein 3)
- VAMP2 (vesicle associated membrane protein 2)
- GOLGA4 (golgin A4)
- VAMP5 (vesicle associated membrane protein 5)
- RAB31 (RAB31, member RAS oncogene family)

Set: golgi to plasma membrane protein transport
The directed movement of proteins from the Golgi to the plasma membrane in transport vesicles that move from the trans-Golgi network to the plasma membrane. (Gene Ontology, GO_0043001)
Link: http://amigo.geneontology.org/amigo/term/GO:0043001
